Compound: methanandamide
Species: Homo sapiens
Database: DSigDB
Evidence: PubChem bioassay activity

Targets (2):
- ALDH1A1 (aldehyde dehydrogenase 1 family member A1): Potency 7.0795 uM
- VDR (vitamin D receptor): Potency 35.4813 uM
